# ATPase-coupled transmembrane transporter activity

Organism: Drosophila melanogaster
Source: Gene Ontology annotations
Aspect: molecular function
Evidence codes: IBA biological aspect of ancestor; IDA direct assay; ISS sequence or structural similarity

Primary active transporter of a solute across a membrane, via the reaction: ATP + H2O = ADP + phosphate, to directly drive the transport of a substance across a membrane. The transport protein may be transiently phosphorylated (P-type transporters), or not (ABC-type transporters and other families of transporters). Primary active transport occurs up the solute's concentration gradient and is driven by a primary energy source.

Genes annotated directly (2):
- Atet (ABC transporter expressed in trachea): enables, IDA (has input ecdysone) PMID:26544939; ISS; IBA
- MRP (Multidrug-Resistance like Protein 1): enables, IDA PMID:15373810

Genes annotated directly: enables, ISS; IBA (17):
- Abca3 (ATP binding cassette subfamily A member 3)
- ABCB7 (ATP binding cassette subfamily B member 7)
- bw (brown)
- CG1494 (uncharacterized protein)
- CG1801 (uncharacterized protein)
- CG31213 (uncharacterized protein)
- CG3164 (uncharacterized protein)
- CG31689 (uncharacterized protein)
- CG42816 (uncharacterized protein)
- CG43672 (uncharacterized protein)
- CG4822 (uncharacterized protein)
- CG6052 (uncharacterized protein)
- CG8908 (uncharacterized protein)
- CG9664 (uncharacterized protein)
- E23 (Early gene at 23)
- Eato (Engulfment ABC Transporter in the ovary)
- ldd (lipid droplet defective)

Genes annotated directly: enables, IBA (16):
Abcd1 Abcd3 CG10226 CG11069 CG17646 CG1824 CG31121 CG3156 CG32091 CG5853 CG9663 Mdr49 Mdr50 Mdr65 st w

Further genes annotated to more specific terms (60):
- Vha16-1 (Vacuolar H[+] ATPase 16kD subunit 1)
- CG11898 (uncharacterized protein)
- Vha16-4 (Vacuolar H[+] ATPase 16kD subunit 4)
- Vha36-3 (Vacuolar H[+] ATPase 36kD subunit 3)
- CG6230 (uncharacterized protein)
- Vha16-3 (Vacuolar H[+] ATPase 16kD subunit 3)
- Vha68-2 (Vacuolar H[+] ATPase 68 kDa subunit 2)
- Vha14-2 (Vacuolar H[+] ATPase 14kD subunit 2)
- CG7806 (uncharacterized protein)
- osy (oskyddad)
- Vha36-1 (Vacuolar H[+] ATPase 36kD subunit 1)
- CG11147 (uncharacterized protein)
- Vha100-5 (Vacuolar H[+] ATPase 100kD subunit 5)
- Hmt-1 (Heavy metal tolerance factor 1)
- l(2)k05819 (lethal (2) k05819)
- Vha26 (Vacuolar H[+]-ATPase 26kD subunit)
- snu (snustorr)
- CG31792 (uncharacterized protein)
- SPoCk (Secretory Pathway Calcium atpase)
- CG7627 (uncharacterized protein)
- Hsc70-3 (Heat shock protein 70 cognate 3)
- VhaPPA1-1 (Vacuolar H[+] ATPase PPA1 subunit 1)
- Sur (Sulfonylurea receptor)
- Vha100-1 (Vacuolar H[+] ATPase 100kD subunit 1)
- VhaM9.7-c (Vacuolar H[+] ATPase M9.7 subunit c)
- Bcs1 (Bcs1 chaperone)
- Vha14-1 (Vacuolar H[+] ATPase 14kD subunit 1)
- SERCA (Sarco/endoplasmic reticulum Ca(2+)-ATPase)
- CG9270 (uncharacterized protein)
- VhaSFD (Vacuolar H[+]-ATPase SFD subunit)
- Vha44 (Vacuolar H[+] ATPase 44kD subunit)
- JYalpha (JYalpha)
- Vha100-3 (Vacuolar H[+] ATPase 100kD subunit 3)
- l(2)03659 (lethal (2) 03659)
- CG31793 (uncharacterized protein)
- ATP7 (ATP7)
- Mrp4 (Multidrug resistance protein 4)
- CG15719 (uncharacterized protein)
- VhaM9.7-b (Vacuolar H[+] ATPase M9.7 subunit b)
- VhaM9.7-d (Vacuolar H[+] ATPase M9.7 subunit d)
- VhaM9.7-a (Vacuolar H[+] ATPase M9.7 subunit a)
- Vha36-2 (Vacuolar H[+] ATPase 36kD subunit 2)
- PMCA (plasma membrane calcium ATPase)
- Mrp5 (Multidrug resistance protein 5)
- Vha100-2 (Vacuolar H[+] ATPase 100kD subunit 2)
- Vha16-2 (Vacuolar H[+] ATPase 16kD subunit 2)
- CG10505 (uncharacterized protein)
- VhaAC39-2 (Vacuolar H[+] ATPase AC39 subunit 2)
- Vha68-1 (Vacuolar H[+] ATPase 68kD subunit 1)
- Vha68-3 (Vacuolar H[+] ATPase 68kD subunit 3)
- Cftr (CF transmembrane conductance regulator)
- Atpalpha (Na pump alpha subunit)
- VhaPPA1-2 (Vacuolar H[+] ATPase PPA1 subunit 2)
- anne (anne boleyn)
- rdog (red dog mine)
- Vha16-5 (Vacuolar H[+] ATPase 16kD subunit 5)
- VhaAC39-1 (Vacuolar H[+] ATPase AC39 subunit 1)
- Vha55 (Vacuolar H[+]-ATPase 55kD subunit)
- Vha13 (Vacuolar H[+] ATPase 13kD subunit)
- Vha100-4 (Vacuolar H[+] ATPase 100kD subunit 4)

Identifier: GO:0042626
Synonyms: ATP-coupled transmembrane transporter activity; ATP-dependent transmembrane transporter activity; ATPase activity, coupled to transmembrane movement of substances
Parent terms: is a primary active transmembrane transporter activity; is a ATP-dependent activity
Child terms with annotated genes: protein-transporting ATPase activity (2); ATPase-coupled monoatomic cation transmembrane transporter activity (40); ATPase-coupled lipid transmembrane transporter activity (1); ATPase-coupled ion transmembrane transporter activity (32); P-type transmembrane transporter activity (9); ABC-type transporter activity (52)
